Organism: Homo sapiens
Source: miEAA, miRTarBase mature

microRNAs (22):
- hsa-miR-145-5p
- hsa-miR-192-5p
- hsa-miR-2115-5p
- hsa-miR-215-5p
- hsa-miR-29a-3p
- hsa-miR-29b-3p
- hsa-miR-29c-3p
- hsa-miR-3180-5p
- hsa-miR-335-5p
- hsa-miR-4422
- hsa-miR-4685-5p
- hsa-miR-4786-3p
- hsa-miR-488-5p
- hsa-miR-501-5p
- hsa-miR-5091
- hsa-miR-5195-3p
- hsa-miR-5739
- hsa-miR-671-5p
- hsa-miR-6835-3p
- hsa-miR-6837-5p
- hsa-miR-7113-5p
- hsa-miR-744-5p

microRNA set: CTNNBIP1
